Organism: Homo sapiens
Source: Rat Genome Database disease ontology annotations
Evidence codes: IAGP association of genotype and phenotype; IDA direct assay; IEP expression pattern; IGI genetic interaction; ISO sequence orthology

Genes annotated directly (44):
- ADCY9 (adenylate cyclase 9): IAGP PMID:28076799 | treatment, ISO PMID:38671520
- CCL26 (C-C motif chemokine ligand 26): treatment, ISO PMID:25530546
- CDHR3 (cadherin related family member 3): IDA PMID:30584054
- CHIT1 (chitinase 1): IEP PMID:29420850; ISO PMID:29420850 | severity, IDA PMID:29572197
- CYSLTR1 (cysteinyl leukotriene receptor 1): treatment, ISO PMID:23933317
- DENND1B (DENN domain containing 1B): IAGP PMID:28668455
- EPX (eosinophil peroxidase): IEP PMID:11846868
- GC (GC vitamin D binding protein): IEP PMID:24730464
- GSDMB (gasdermin B): onset, IAGP PMID:32795586
- HLA-B (major histocompatibility complex, class I, B): susceptibility, IAGP PMID:28380482
- HLA-C (major histocompatibility complex, class I, C): susceptibility, IAGP PMID:28380482
- HLA-DPA1 (major histocompatibility complex, class II, DP alpha 1): susceptibility, IAGP PMID:28380482
- HLA-DPB1 (major histocompatibility complex, class II, DP beta 1): susceptibility, IAGP PMID:28380482
- HLA-DRB1 (major histocompatibility complex, class II, DR beta 1): susceptibility, IAGP PMID:22397267
- HPGDS (hematopoietic prostaglandin D synthase): susceptibility, IAGP PMID:12002745
- IFNGR2 (interferon gamma receptor 2): susceptibility, IAGP PMID:25994869
- IL17A (interleukin 17A): severity, IEP PMID:25394579
- IL17F (interleukin 17F): IEP PMID:28606156; ISO PMID:23653970 | severity, IEP PMID:25394579 | treatment, ISO PMID:17541285
- IL25 (interleukin 25): treatment, ISO PMID:17889290
- IL33 (interleukin 33): IAGP PMID:28266165
- IL33R (interleukin 33 receptor): IAGP PMID:28266165 | severity, IEP PMID:11463601
- IL4 (interleukin 4): ISO PMID:37500026
- IL5 (interleukin 5): ISO PMID:19947994
- IL6 (interleukin 6): susceptibility, IAGP PMID:25994869
- IL7R (interleukin 7 receptor): IEP PMID:26999524
- LRRC3C (leucine rich repeat containing 3C): IAGP PMID:22732088
- LTC4S (leukotriene C4 synthase): IAGP PMID:22722751
- NOS1 (nitric oxide synthase 1): IAGP PMID:10673365
- NOS2 (nitric oxide synthase 2): IAGP PMID:34946286
- NPSR1 (neuropeptide S receptor 1): IAGP PMID:17285544; IAGP PMID:19247692; IDA PMID:23372674 | onset, IAGP PMID:19996348 | susceptibility, IGI PMID:18305139
- ORMDL3 (ORMDL sphingolipid biosynthesis regulator 3): IEP PMID:35321632 | ameliorates, ISO PMID:32578458 | susceptibility, IAGP PMID:25930191 | treatment, IAGP PMID:22986918
- PGAP3 (post-GPI attachment to proteins phospholipase 3): IAGP PMID:22188591 | susceptibility, IAGP PMID:31959860
- PTGDR (prostaglandin D2 receptor): susceptibility, IAGP PMID:21883277
- PTGDR2 (prostaglandin D2 receptor 2): ameliorates, ISO PMID:18097056 | susceptibility, IAGP PMID:22947041
- PTGER1 (prostaglandin E receptor 1): ISO PMID:19878559
- PTGER2 (prostaglandin E receptor 2): ISO PMID:19878559 | treatment, ISO PMID:25823713
- PTGER3 (prostaglandin E receptor 3): ISO PMID:19878559
- PTGER4 (prostaglandin E receptor 4): ISO PMID:19878559
- RNASE3 (ribonuclease A family member 3): treatment, ISO PMID:19947994
- TBX21 (T-box transcription factor 21): susceptibility, IAGP PMID:17949803
- TNC (tenascin C): IAGP PMID:18305139 | susceptibility, IGI PMID:18305139
- TREM1 (triggering receptor expressed on myeloid cells 1): ISO PMID:21592044 | exacerbates, ISO PMID:21592044
- TRPA1 (transient receptor potential cation channel subfamily A member 1): ISO PMID:37500026
- WDR36 (WD repeat domain 36): susceptibility, IAGP PMID:19198610

Shown not to apply (1):
- CDHR3 : no association, IAGP PMID:26493291

Further genes annotated to more specific terms (14):
- LPCAT1 (lysophosphatidylcholine acyltransferase 1)
- TAC1 (tachykinin precursor 1)
- ACSL3 (acyl-CoA synthetase long chain family member 3)
- NOS3 (nitric oxide synthase 3)
- IL23A (interleukin 23 subunit alpha)
- TRPV2 (transient receptor potential cation channel subfamily V member 2)
- CD86 (CD86 molecule)
- FAS (Fas cell surface death receptor)
- BCL2 (BCL2 apoptosis regulator)
- NGF (nerve growth factor)
- TRPV4 (transient receptor potential cation channel subfamily V member 4)
- IL13 (interleukin 13)
- FASLG (Fas ligand)
- TRPV1 (transient receptor potential cation channel subfamily V member 1)

Disease: allergic asthma
An extrinsic asthma that is characterized by symptoms that are triggered by an allergic reaction caused by inhaled allergens such as dust mite allergen, pet dander, pollen and mold. The disease has symptom coughing, has symptom wheezing, has symptom shortness of breath or has symptom rapid breathing, and has symptom chest tightness.
Identifier: DOID:9415
Synonyms: extrinsic asthma with acute exacerbation; extrinsic asthma with status asthmaticus
Parent terms: is a respiratory allergy; is a extrinsic asthma
Child terms with annotated genes: isocyanates allergic asthma (1); trimellitic anhydride allergic asthma (3); Experimental Allergic Asthma (19)
